Cercopithecine betaherpesvirus 5 membrane protein US27B (gene: US27B)
Homo sapiens, Enrichr library Virus-Host PPI P-HIPSTer 2020

Set type: human proteins that interact, or are predicted to interact, with a virus or viral protein
Resource: http://phipster.org/

Genes (191):
OR51F2, OR2L5, TLN2, IGSF8, OR52E2, OR6B1, YWHAZ, STAT3, OR8H3, OR5H2, OR52N4, OR10J6P, HSPA5, CUL1, ATP6V0C, OR51I2, OR51T1, OR4B1, OR1C1, YWHAE, OR52E5, OR6C3, SSTR4, HSPA4, OR5B12,
OR2T2, OR52R1, OR2T8, CTNNB1, OR2K2, OR52J3, OR9K2, LIF, OR10A7, SPTAN1, OR13D1, OR10D3, OR2T35, OR56B2, UBD, OR51G2, OR8U3, OR6C6, DST, OR6C65, OR4K2, OR2J1, OR52B4, CAP2, OR8G1,
OR51Q1, CMKLR1, OR10J1, OR51A4, OR7E24, OR6T1, EP300, OR11H7, OR52L1, P2RY6, GPR39, KISS1R, TAAR5, OR52N5, APP, OR11H6, OR5A1, OR5AU1, OR51I1, CUL3, OR51L1, OR13C5, OR13C9, OR2F2, ULK3,
SPART, EGFR, OR8B4, OR8G5, EPO, CLCF1, OR6F1, PTGER1, GPR78, OR2L2, YWHAG, YWHAQ, SOD2, OR14L1, OR10AD1, OR10A4, OR1L1, PXN, OR7A17, NPFFR2, PROKR1, PIK3R1, OR10R2, ADRB1, HTR1D,
ESR1, OR5I1, YWHAH, OR2A14, DRD5, STAT1, YWHAB, P2RY14, OR2V1, CNTF, OR13G1, MSN, OR2F1, OR2A5, OR7G2, OR2A25, HTR5A, HSPA9, MT-CO1, OR52E6, STX11, P2RY8, OR51M1, TP53, OR2M7,
UTRN, UBC, CTF1, ADRA2A, ELAVL1, BAG3, OR56B4, SPTBN1, OR51F1, SUMO2, OR6C70, HSP90AA1, OR51V1, APOA4, OR52D1, SFN, CYSLTR2, OR4A8, GINS4, SPTBN5, OR52H1, PDCD10, VN1R4, P08107, OR4P4,
OR7A5, HSPA8, F2R, OR1A2, SPTA1, SQSTM1, OR52P1, OR8K5, OR2H2, NPM1, OR6K6, OR2T11, MDM2, OR52M1, CALM1, LIG4, OR1S1, HGS, OR12D3, OR2AE1, OR5H6, OR52N2, OR11A1, OR52N1, GPR68,
OR13C6P, GRB2, OR11L1, OR10G7, OR6M1, OR14K1, OR4K17, BCAR1, OR52A5, OR52K1, OR1S2, OR2C1, OR51A2, BRCA1, SRC, ARRB2
